# RAB27B

Organism: Homo sapiens
Source: miEAA, miRTarBase mature

microRNAs (4):
hsa-miR-193a-3p, hsa-miR-1-3p, hsa-miR-30a-5p, hsa-miR-155-5p
